H3K27me3 spleen mm9
Mus musculus, Enrichr library ENCODE Histone Modifications 2015

Set type: genes marked by a histone modification in a cell type, from ChIP-seq
Resource: http://genome.ucsc.edu/ENCODE/downloads.html

Genes (2000):
Fam124a, Yap1, Vax2, Utf1, Kcnk6, Nkain2, Kank1, Bsn, Tnfaip8l3, Plod2, Cgn, Sox18, Adgrl1, Fkbp10, Tnfrsf25, Alox15, Nsun7, Galnt9, C1ql1, Trim36, Gpr156, Sult2b1, Scube2, Dmrt1, Cldn7,
Bcl11b, Bltp3a, Dlx1as, Arhgef28, Cldn23, Ptk7, Tmem117, Lbx1, Ascl2, Kcnc1, Lama3, 2210416O15Rik, Tbr1, Zcchc14, Meiob, Ddit4l, Stk39, Neo1, Plxdc1, Hacd1, Sirpa, Tmem108, Nkain3, Zfp423, Hand2,
Lrat, Dock7, Cnih2, Serinc2, Nkx3-2, Jazf1, Tox, Col5a1, Adra1d, Cebpa, Gfpt2, Lin28b, Stx1a, P4ha3, Mybpc1, Maneal, Npas3, Obsl1, Zmynd15, Cyp27b1, Spred1, Fendrr, Ankrd60, Chst7, Inhbb,
Mapk15, Appl2, Rab9b, Cacna1i, Grin1, Tmem150c, Adcy8, Kcnh1, Kcnh7, Wnt9a, Adamts20, Ptprf, Antxr1, Podxl2, Neurl1a, Cyp4f39, Syt16, D430036J16Rik, Hid1, Gpx3, Trabd2b, Sez6, Ric3, Tns1, Ngb,
Vegfc, Lrrc9, A930011G23Rik, Fndc5, 3110039M20Rik, Emx2, Anks1b, Vax2os, Srsf12, Gpr135, Wnt5b, Dcdc2a, Selenon, Akap10, Zc3h12c, Cyp26a1, Reno1, Fjx1, Rasgef1a, Hoxc11, Klhl15, Rgs17, Hrh1, Efemp2, Plcd3,
Klf15, Sstr4, Dnajc6, P4ha2, Gipr, Gjb2, Adra1b, Pkdcc, Slit1, Snx21, Gm12830, Ly6h, Fezf1, Copz2, Serpine2, Six3os1, Efr3b, Hoxc6, Wdr86, Cep85l, Pld5, Srxn1, Fam162b, Cpne9, Arid3c,
Obscn, Creb3l1, Egflam, F11r, AK129341, Ush1g, Hoxd3os1, Prkg1, Ckmt1, Plcl1, Bmper, Il13ra1, Sema4g, Rnf208, Atp2c2, Dkk1, Ksr2, Kirrel2, Tacstd2, Sh3rf3, Gosr2, Fbxo10, Sh2b2, E030030I06Rik, Thy1,
Gdnf, Nos1ap, Asap1, Nptxr, Susd5, Tmeff2, L1td1, Frmpd1, Ago4, Nags, Pde8a, Camkv, Rnf43, Eno2, Jcad, Reep1, Als2cl, Spats2, Ccdc102a, Lipg, Ptprs, Nfe2l3, Prdm14, Arhgap8, Moxd1,
Ildr2, Foxd1, Cpxm1, Frem2, Fat4, Evx1os, Slc8a3, Wipf1, Sgk1, Rgma, Fstl4, Jdp2, Snx9, Crhr1, Pax7, Pltp, Hcn2, Dixdc1, Nr2f1, Adrb1, Papln, Ppp1r1a, Ugt8a, Slc35f2, Ripply2,
Slc8a2, Tmem232, Eci3, Mchr1, Fa2h, Lvrn, Gad1, Col8a1, Fzd2, Fam184b, Nkx2-5, Afdn, Nol3, BC068157, Sdk1, Nrn1, Chp2, Kcns1, Plut, Alpl, Has3, Aatk, Efnb3, Nectin3, Bcr,
Atp2b2, Nfib, Mex3a, Nr3c2, Dmbx1, Mboat1, Lrrc8e, Slc16a12, Adamts19, D930020B18Rik, Erc1, Nova1, Fbll1, Igsf9b, Cdkn2b, Mageh1, Sgms1os1, Gal3st3, Ppp1r14c, Rab4a, Gm14207, Amotl1, Homer2, Cpd, Lypd1, Fgf5,
Sync, Fam171b, Kremen2, Kcp, Lpl, Hoxd9, Depdc7, Dmc1, Tmem114, Rfx6, Pde4dip, B4galnt2, Hoxc12, Hspb3, Miat, Mesp1, Mark1, Vwa5b2, Lmo1, Scarf2, Uggt2, Hoxb2, Sel1l3, Itga3, Dnm3,
Ptms, Laptm4b, Necab2, Tlcd5, Ky, Kdr, Pdlim4, Cdh22, Grik2, Cpne7, Wnt10a, Hrh3, Cnnm1, Grk3, Pm20d2, Mir212, Scmh1, Skor2, Synpo, Pdlim3, Gipc3, Lhx4, Slc7a10, Sbspon, Gm10649,
Gjd2, Zfp454, Thbs4, H2-Q10, Dmxl2, Cldn12, A830052D11Rik, Amer3, Gal3st1, Snx7, Adamts3, Mmp17, Glrb, Pllp, H2-T5, Foxo6, Alcam, Lgr5, Smo, Rpp25, Zfp641, Tbc1d2b, Lhx3, Kank4, Cthrc1,
Mir152, Fam81a, Hoxb9, Igfbp5, Hoxb4, Ttc28, Lgi3, Tceal3, Timp2, Ovol2, Cib2, Kcnh8, Adgra3, Cplx1, FUT10, Arhgef10, Prima1, Grhl3, Acbd4, Gnao1, Cnr1, Zic3, Msi1, Epb41l4b, Igsf3,
Mapk8ip1, Dnaaf3, Gucy1a2, Nptx2, Prkaa2, Zfp811, Elovl7, C1ql2, Rtbdn, Ctsf, Foxa2, Fzd3, Tpbgl, Fosl1, Dmrt2, Sox11, Cgref1, Nog, Plek2, Trerf1, Ube2v2, Duoxa1, Gp1bb, Zkscan4, Pwwp3b,
Crabp2, Hsd11b2, Ptpdc1, Mycn, Slc30a2, Mtus1, Rbpms2, Kctd16, Isl2, Chst1, Sult4a1, Glis3, Chst5, Strip2, Plekhh3, Rhbg, Lgr6, Isl1, Gfra1, Celsr2, Slc35f1, Taco1, Chst2, Fbxo41, Rhpn2,
H2-Q1, Trpc3, Prex2, Fhl2, Adgrg6, Gtf2ird1, Tnrc18, Pawr, Fndc3b, Nhsl3, Cyp46a1, Frrs1l, Tmem44, Esrp2, Fsd1l, Kirrel1, Tmem132c, Grb14, Fbxl16, Gpr162, Grin1os, Dll3, Ube2ql1, Degs2, Dysf,
Aebp1, Ncan, Lhx1os, Ntsr1, Cplx3, Shisal1, Mir375, Caskin1, Zfp532, Six3, Tbx2, Sox30, Smpdl3b, Ntf5, Itgb4, Adgra2, Dlx1, Me1, Rai14, Zc2hc1a, Lypd6, Vwa2, Col9a2, Cpxm2, Peli2,
Cachd1, Marchf11, Nherf2, Plxna2, Gpr6, Ctxnd1, Tbx3, Trim58, Dlg3, 4930556M19Rik, Nt5c1a, Scamp5, Epha10, Arfgef3, Ppp2r3a, Neurog1, B4galnt3, Cfap69, Acp7, Hey2, Kcnmb4, 1810019D21Rik, Pik3cb, St8sia1, Mtus2,
Gldc, Atp9a, Mpdz, Ncmap, Rab13, Slc35f3, Ark2c, Nt5e, Msantd2, Msantd3, Pdia5, Iqsec3, Pfdn4, Mir5126, Igf1r, AIM1, Slc35g2, Mroh5, Mettl24, Fndc3c1, Sox1ot, Ppic, 2310069G16Rik, Procr, Slc29a4,
Acer2, Tsku, Aldh1l2, Cbarp, Rspo3, Tbx15, Ppp1r14a, Gm16702, Pdx1, Taf15, Tspan33, Ccdc160, Slc26a4, Fzd9, Fgf20, Eid2, Dipk1b, Gpr176, B230323A14Rik, Edil3, Sall3, Sox2, Ccdc158, Nr2e1, Pax6,
Clmp, Dab1, Zfp385b, A230070E04Rik, Nkx2-2os, Fsd1, Nrsn2, Mir688, Kit, Rab31, Zfp941, Cidea, Cwh43, Mir1199, Dock6, AI661453, Slco4c1, L3mbtl1, Mgat4b, Cttnbp2, Mir615, Rhoc, Slc6a7, Phyhipl, Gm16793,
Lrp2, Chrnb4, Gprc5b, Cyb561, En2, Ptf1a, Chn2, Wnt9b, Prickle2, Myo1d, Ramp2, Bicd1, Smad1, Cck, Vat1, Tbc1d5, Slc1a1, Rasl10b, Jmjd1c, Chsy3, Olig2, Cacnb3, Agrn, Zfhx3, Kif26a,
Frmd4b, 4833428L15Rik, Fam163a, Hoxa7, Klrg2, Pld2, Slc18b1, Zfp697, Nr4a2, Tmem171, Cdh6, 1700125G02Rik, Slc45a1, Coxfa4l3, Ebf3, Fam20c, Slc44a5, Bicc1, Ccdc88a, Ttll7, Hmcn1, Lrp3, D630041G03Rik, Zbtb7c, Tdrd5,
Ifitm10, Nipa1, Dhh, Dmwd, Lmna, Npr3, Gmpr, Lsr, Arhgef37, Tspan15, Tagln3, Mall, Tshz2, Diras1, Cabp1, 1110032F04Rik, Gm5148, Lrig3, Thrb, Fhod3, Sowahd, Nynrin, Osr2, Tgfbi, Syt13,
Ociad2, Tspan12, Spon1, Gdap1l1, Twist1, Prom1, Samd14, Scnn1g, Nfil3, Mertk, P2rx5, Niban2, Tulp1, Drd4, Lrrc32, Dnph1, Hoxd8, Rnf220, Ccer2, Hdgfl3, Dnaja4, Igdcc4, Efna2, Shisal2a, Chrnb2,
Sfta3, Casz1, Gja1, Neurod1, Ucp1, Fhdc1, Igsf21, Vgll2, AI593442, Cds1, Megf6, Pou2af3, Spock1, Npas1, Col16a1, Lpar3, Tcp11l1, Gucy1b1, Macrod2, Fbxl7, Klf5, Tnfaip6, Cfap43, Gng12, Foxq1,
Shox2, Ache, Stard10, Rab3c, Shd, Ypel4, Ifnlr1, Large1, Gabra5, Lhx8, Apcdd1, Spire2, C2cd4c, Ube2j1, Adam22, Rfx4, Hecw2, Igf2os, Mrc2, D430019H16Rik, Gpr75, Rimkla, Sfrp5, Ttpa, A730020E08Rik,
Sox6, Rab15, Sh3gl3, Fgf3, Pdgfa, 2810405F15Rik, Scn5a, Sema4c, Wtip, Sez6l, Rab11fip3, Nbea, Tmem200b, Insrr, Phldb1, Hs3st2, Pgm5, Cyp24a1, Mapk13, Ephx4, Jhy, Bcam, Irx2, 3110021A11Rik, Gata5,
Epha5, Scrn1, Purg, Mir449b, Ptpro, Rora, Cfc1, Mtss2, Fam131a, Kdf1, Kcnj6, Fgf8, Kat6b, Septin3, Cacnb2, Gjd3, Itga11, Kcnip2, Aldh1a3, Tnfsf11, C1qtnf4, Adora2b, Kcns2, Tmc5, Stx1b,
Slc22a23, Lmtk3, Cacng4, Tox3, Ccna1, Fgf18, Syndig1, Chac1, Fermt2, Sertad4, Ltbp4, Egf, Osbpl6, Tafa2, Arhgap20, Foxd3, Nebl, Phf21b, Glis2, B4galt2, Gm16551, Phyhip, Fgfr3, Tnfrsf11a, Tub,
Zdbf2, Celf3, Stac, Ppl, Gatm, Chpt1, Gm20554, Mras, Gpr25, Bhmt2, Chst3, Lrfn2, 4930599N23Rik, Fbxl2, Adam23, Hcrtr1, Papss2, Foxi3, Cadm1, Mpp2, 1700092C10Rik, Adgrv1, Hoxa9, Abtb3, Cebpd,
Pthlh, Anks6, Plk2, Ptpn3, Fev, Brsk1, Dio3, Trim47, Cyp2s1, Tbx18, Cntn2, Prokr2, Sctr, Thsd7a, Thbs1, Vipr2, H2-T13, Mir34c, Srgap1, AU022754, Coro2b, Mab21l1, Nkpd1, Grp, Sox17,
Pomc, Col5a3, Nr2f6, Ltbr, Itgb8, Spmap2l, Pm20d1, Chdh, Tenm4, Entpd2, Npas2, Kcnj10, Ptpru, AF529169, Gipc2, Radil, Des, Tpbg, Cd24a, Smco1, Mospd4, Usp13, Map6, Gm9767, Col14a1,
Ebf2, Fzd6, Gchfr, Mmp23, Magi1, Mpped2, Crtac1, Pam, Syde2, Rtn1, Sv2c, Adamts8, Pde11a, Gm10190, Dscaml1, Cfap206, Top6bl, Crim1, Tlx2, Kcnma1, Megf11, Ihh, Socs2, AI854517, Rasgrf1,
Sack1f, Pom121l2, Atp1a3, Camk2b, Hfm1, Scamp1, Fbxo39, Mycl, Vipr1, Slc15a1, Rnf144b, Col27a1, Daam2, Foxg1, Vldlr, Mmp25, Hoxb13, Plekhd1, Vstm2l, Tafa4, Nfatc1, Dnajc22, Rspo1, Nrip3, Krt19,
Lgi2, Anxa3, Nkd1, Camk4, Dbn1, Ccne2, Iqsec2, Gm10421, Mboat2, Epo, Ttc39c, Cfap74, Dlx4, Thpo, Htr1f, Vangl1, Kcnq2, Acan, Fam110c, Fam181b, Gcnt4, Stbd1, Adgrg2, Lrrc3, N4bp2,
Akap5, Maged1, Eda, Nr2f1os, App, Mmp28, Sh3bgrl2, 2610307P16Rik, Tpm2, Prtg, Cx3cl1, Pvalb, Adamts5, Adamts1, Chrna7, Nfic, Kbtbd11, Rprm, Shroom3, Grm8, Cadm2, Col1a1, Pcdh8, Sned1, Vsx2, Prkag2,
2810032G03Rik, Greb1l, Slc25a48, Myof, Kcnj12, Ryr1, Wnk2, Bcan, Cystm1, Edn3, Bin1, Mlf1, Fxyd7, Cacng2, Mb21d2, Chrd, Pcdhac2, Zfp521, Mical3, Garem2, Septin8, Ffar4, Sfmbt2, Smarcd3, Actl6b,
Spata18, Trpc1, Eef2k, Evx2, Fam43b, Casr, A830018L16Rik, Trim2, Mir203, Ttll8, Arhgef26, Scara3, Cerox1, Gulp1, P3h4, Lhx5, Ptprn2, Nkx2-9, Slc41a2, Lancl3, Nppc, Rgl1, Rgl3, Pde7b, Slc60a2-ps1,
Prdm6, Fam149a, Bmp8b, Pygo1, Prkg2, Basp1, Lamc2, Cdc42ep5, Ptpn21, Dapk2, Plekha5, Rab40b, Fgf11, Lysmd2, Sox8, Mmp15, Pou2f3, Klhl2, Pou3f2, Cyp1b1, Ankrd34a, Cdc42bpa, Map3k15, Cerkl, Samd5,
Fads3, Epha6, Hoxc5, Irx3, Klhl29, Duox2, Ppp2r2c, Pced1b, Rgs16, Hey1, Efna3, Hand1, Bnc1, Myo5c, Tnfsf12, Bsx, Bace2, Trhde, Bcorl1, Slc45a3, Amn, St8sia2, Prss23, Rag2, Raph1,
Snx10, Inava, Pcdhgb1, Plk5, Lrrfip2, Ppara, Atp7b, Pbx1, A930012L18Rik, Pou3f4, Egr4, Fut4, Gad2, Zcchc3, B4galt4, Lmo7, Ppp1r9a, B3galnt1, Frzb, Mir9-1, B3gat2, Amer2, Gmeb2, Ap3b2, Proser2,
Slc9a3, Tal1, Zfp704, Pgap4, Clstn2, Raet1a, Slc9a2, Fbxo2, Gal, Col6a5, Gm6277, Panx2, Prss50, Rtn4rl2, Gm20556, Itga1, Kdelr3, Pcdh1, Kif26b, Gata2, Fgfr4, Ube2e3, Gjd2os, Tulp3, Abcc3,
Cenpv, Flywch2, Zfp804a, Foxe3, Myrip, Scin, Shc2, Cacna2d1, Hoxb5, Chrna4, Celf5, Ap1b1, Kcnh3, Mir9-3, Gpr68, Rtn2, Chrm4, Myh14, Wt1, Rnf11, Dipk1c, Stox1, Slc6a3, P3h2, Arhgef40,
Zic4, Tril, Gng4, Cth, Wwc1, 1600014C23Rik, Lrrc15, Nek6, Tmem25, Hs3st3a1, Sorcs2, Fkbp9, Atcay, Pgcka1, Rap1gap, Tcf7l1, Gas6, LOC100504608, Ncald, Esm1, Flnc, Bmpr2, Nipal4, Tmem37, Xkr4,
E2f7, Bhlhe41, Shroom1, Igfbp4, Tmem121b, 1700025G04Rik, Ncs1, Lrrc3b, Tmod2, Dgki, Sobp, Bnc2, Cxcl5, Bhlhe23, Fam171a1, Htr2a, Drgx, Dlg5, Pard3, Wwtr1, 2900092D14Rik, Plekhh2, Trim15, Shisa4, Erc2,
Lrp5, Dnm1, Col11a2, A330041J22Rik, Acvr2b, Vsig10, Lbx2, Lrrc34, Dagla, Htr7, Dpf1, Itga8, Lrrc73, Mcidas, Tmem132e, Mast4, Enpp5, Slc30a10, Tmem132a, Lrp4, St8sia5, Otop1, Adap2, Gm10549, Dst,
Fam131c, Id4, Avpr1b, Plbd1, Pcdhga7, Mcc, Batf3, Fgf17, Phlda2, Foxn4, Them7, Tmeff1, Marchf10, Eva1c, Pgbd5, Pigz, Nxph3, Nipal2, Syt12, Itpripl2, Kifc3, Rcan2, Emilin3, Flt3, Enpp4,
Rxrg, Fzd10, Lama5, Zbtb8b, En1, Dact1, Filip1, Foxf1, Gnai1, Chd7, Akain1, Mal, Kcnd3, Mlph, Emx2os, D930007P13Rik, Plin5, Sema6b, Mafb, St6gal2, Smagp, Hoxa10, Gabrd, Atp8b1, Steap1,
Postn, Actrt3, Osmr, Ubtd1, Gfra2, Sgsm1, Hcn1, Grid1, Tmem45b, A4galt, Mpzl2, Gabrb3, Gm11837, Trp53cor1, Pou4f3, Rab20, Ckb, Gm19345, Large2, Coxfa4l2, Ina, Pls1, Tll2, Foxa3, Efs,
Vps4a, Plag1, Lix1l, Arhgef19, Vps37d, Mab21l2, Nbl1, Epb41l1, Areg, Sqor, Rap1gap2, Tpd52l1, Ptchd1, Mansc1, Tmem150a, Dock1, Ca4, Map4k3, Map7d2, Slc19a3, A330032B11Rik, B3gnt7, Prrx2, Ust, Gpr4, Sp6,
Ucn, Dleu7, AI314831, Actn2, Necab1, Kl, Rundc3a, Map3k20, Slc13a5, Cped1, Hoxc13, Axin2, Rarg, Foxl2os, Adgrb2, Tbx20, Ereg, Gjb6, Mdga1, Atp8a2, Rab11fip4, Abcc8, Homer1, Npffr1, Pcolce2,
Hoxa6, Cilp2, Cxxc4, Nphs1os, Nr6a1, Sox13, Pcsk2, Dlgap3, Camk2n2, Tfap2a, Pkp1, Bhlha9, Pld6, Htr6, Gpr12, Dlx6, B4galt6, Ank1, Ppm1e, Slco5a1, Cgnl1, Pax1dt, Lgalsl, Hoxd4, Mogat1,
Fut1, Nfasc, Tmem145, Rnf217, Cpz, Hoxd1, Aard, Vstm2b, Nedd4, Mir1901, Nphs2, Dock3, Nectin2, Qrfprl, Asns, Erbb3, Tead4, Spsb4, Zfpm2, Smad9, Sort1, Bcar1, Clmb, Calca, Mir449a,
Dusp23, Nav2, 5930403L14Rik, Mrap2, Ube2e2, Arhgap44, Rax, A730056A06Rik, Slc34a3, Speg, Gm18409, Nkx6-1, Kcnh6, Ccdc3, Pkdrej, Epn2, Nell1, Meis3, Kcnc4, Sema6a, Smoc1, Fn1, Abat, Mak, Chat,
Galnt14, Slc38a5, Dact2, Foxa1, Mlxipl, Meox2, Dhtkd1, Abcb4, Ptges, Ninl, Esrp1, Elovl3, Rem1, Bahd1, Cimap1b, Ctnna1, Nkx2-3, Chga, Ltbp2, Kctd15, Trpm2, Foxc1, Ntn4, AI118078, Mxra7,
Smad6, Epm2a, Cpe, Cabp7, Atoh1, Prox1, Tmem98, Alox12, Ndrg2, Parvb, Emx1, Znrf3, Micall2, Spry1, Nt5c2, Gata4, Unc5c, Rasd2, Slc49a4, Avpr1a, Unc5b, MIR193, Slc24a2, Pstpip2, Onecut1,
Rnf182, Chrm3, Ak4, Mgat5b, Rims4, Plagl1, Cldn11, Mir1900, Gpr153, Arhgef5, Raver2, Agap1, Six6, Bhlhe22, Ankrd33b, Nhsl2, Slc22a3, Hsf4, 9530051G07Rik, Clip1, Tmem151a, Drc1, Reln, Nmu, Gm11992,
Pou3f3, Sema6d, Cdk18, Pax6os1, Zfp872, Tcerg1l, Sema5a, Shisa7, Gpr27, Kcnq1, Larp6, Cavin1, Disc1, Slc6a11, Phox2a, Ahnak, Hmx1, Cxcl1, Ptprz1, Dapk1, Macroh2a2, Sfrp1, Shisa2, Tmod1, Pax8,
Cd109, Sncb, 2610016A17Rik, Amigo2, Cnn1, Ryk, Lrp12, Samd4, Otp, Tcte2, Gata3un, Tgm1, Bmp8a, Ehd3, Ptger3, AI836003, Spats2l, A230028O05Rik, Dok7, Tgfa, Pdgfb, Rgs6, Sertad4b, Hoxc4, Zfp105,
Kcna2, Epcam, Entrep2, Slc7a8, 1810055G02Rik, Cxcl2, Ntrk3, Dmrta1, N28178, Stac2, Cox4i2, H2-Q2, Celf6, Lrrc36, Emb, Poglut3, Sh3pxd2b, Fgfr1, Adra2a, Trim9, Tmem54, Csf1, Igdcc3, BC089491, Syndig1l,
Oxt, Cobl, Maf, Wnt11, Cyfip1, Ptgis, Aifm3, Plekhg1, Drd2, Rhod, Gm15179, Rbms1, Bend7, Zfp964, Ptprn, Meioc, Mir124a-3, Masp1, Lingo3, Msx3, Gdf11, P2ry1, Svip, Cbx2, Il20ra,
Arsi, Nefm, Irf5, Galnt11, Tmc7, Nrtn, BB283400, Rtkn2, Gpr45, Stmn3, Lpcat2, Abhd5, Parm1, Lrrc4b, Wnk4, Reck, Shisa9, Hs3st5, B430212C06Rik, Azin2, Notch3, Stxbp5l, Kcnk12, Msx2, Cbr3,
Nkapl, Nup62cl, Pcsk6, Shisal2b, Apbb1, Fam89a, Arvcf, Adamtsl4, Emilin2, Htra1, Id1, Vangl2, Insm1, Pald1, Ncam1, Grb10, Ablim3, Platr8, Rfx2, Pnpla3, Stk33, Slc18a3, Rnf19a, Mir34b, Mira,
Ca10, Baiap2l1, Matn3, Perp, Terf2, Pdgfrl, Tafa3, Robo3, Gsto1, Lrrfip1, Cadm4, Sipa1l1, Acta1, Bmp6, Stx3, Celsr1, Jph1, Penk, Col12a1, Wnt5a, Fgf15, Cfap100, Htr5b, Ecel1, Cldn5,
9430021M05Rik, Gli1, Klf4, Adamts7, Ghr, Mapt, Fgf16, Nkx2-2, 1700051A21Rik, D630045J12Rik, Msrb3, Neurod2, Ret, Efna5, Pitx3, Fndc4, Trpm3, Kcnj11, Snhg11, Sntb1, Gpsm2, Slc44a3, 1600029O15Rik, Fgf22, Xkr6,
Mfsd2a, Unc80, Timp3, Mir3078, Spint1, Drc5, Atoh8, Tyro3, Mir92b, Igsf10, Fam20a, Tmem235, Resp18, Igsf11, Gab1, Gnb4, Slc2a10, Ism1, Lgr4, Nectin1, Lamc3, Cxadr, Ppm1h, Pde5a, Cdo1,
Utp20, Tmprss2, Wnt2b, Npdc1, Tlx1, Nodal, Gprin1, Nudt17, Rundc3b, Rgs22, Tmem121, 3110082J24Rik, Sptssb, Prok2, Nepn, Kcnj8, Hcn3, Gprc5a, Cemip, Podxl, C130021I20Rik, Porcn, Erbb2, Myod1, Sh3bp4,
Itgb5, Peg10, Lman1, Septin5, Dlx4os, Gm5089, Efna1, Cacna2d2, Dock5, Sh2d5, Hoxb6, Adamts15, Mme, Hapstr2, Drd5, Sox1, A930001C03Rik, Gm14169, Tesc, Tdh, Nid2, Sorcs3, Syt14, Gpc3, Mnx1,
Tfcp2l1, Slc60a1, Fgf9, Tcf20, Fam110b, Dusp15, Ttyh1, Mir124-2hg, Rtkn, Lhx6, AI848285, Mocos, Dok6, Gm2061, Zbtb42, Wnt7a, Slc47a1, Gli2, Psd2, Pkp2, Alox12b, Iglon5, Fezf2, Rhbdl3, Prr15,
Rapgef4, 2210408F21Rik, Stxbp5, Npl, Clvs2, Crispld2, Drd1, Fbn2, Acvr1, D030025P21Rik, Gsc2, Prkch, Pmepa1, Astn2, Rnf152, Dnah11, 2510009E07Rik, Pitpnm3, Satb1, Lypd6b, Dpysl4, Wnt16, Tgfbr3, Gata3, Morn4,
Plaat5, Prom2, Itsn1, Gng13, Jakmip3, Rnd2, Rgmb, Nxph1, Fign, Scn1b, Camk1, BC096441, Cdr2l, Igfbpl1, Prrt4, Neurl1b, Ctnnd2, Tcfl5, Myrf, Kctd17, 1700113H08Rik, Esrrg, Kndc1, Nol4, Tead3,
Fmnl2, Kcnd3os, Ddr1, Popdc1, Pax2, Cracdl, Megf10, Comp, Ccdc68, Tfap2c, Tdrd6, Tuba8, Rbfox3, Uaca, Ca8, Zfp609, Tspan18, Marchf8, Pitx2, Enox1, Wscd2, Nefl, Ntng1, Ppp1r13l, Fkbp1b,
Nr1h3, Slc4a4, Tekt1, Cadm3, Eif5a2, Gstt1, Fst, LHFP, Ntn1, Fam174b, Pnma2, Pcnx2, Ptprd, Colec12, Tfap2e, Zfp37, Tbc1d4, Otop3, Gm5878, St6galnac5, Coprs, Rnf17, Pld1, Prmt8, Rhou,
D630003M21Rik, Zfp618, Ppm1j, Mir196a-1, Marchf4, Podn, Edn1, Synm, Smim43, Dusp26, Hcn4, Espn, Gab2, Cxcl12, Afap1l1, Flt1, Fbln5, Rab11fip1, Rab38, Hmga2, Dbx1, Hoxa1, Faxc, Wnt1, Calb1,
Gkap1, BC030476, Sox10, Tle2, Patj, Gata3os, Slc1a6, Gbx2, Bend3, Setbp1, Ca3, Mpv17l, Ttc9, Efnb2, Oprd1, Grin3a, C130074G19Rik, Insyn1, Ddx25, Ace, Snx24, Slc9a6, Tlx3, Vgll3, Enah,
Snap91, Rims1, Tubb6, Gcgr, Elovl2, Zswim5, Synpo2, Gdf7, Fstl1, Hlf, Cdc42bpb, Kbtbd13, Ca2, Crmp1, Gdf6, 4930444P10Rik, Slc5a5, Tmem178, Kbtbd12, Shank3, Mical2, Coro6, Fnip2, Tmem74b, Dock8,
Kcnt1, Col8a2, Rbm20, Emp2, Ccdc149, Hcrtr2, Dusp9, Dmgdh, Lhx2, Eml6, Otud7a, Cxcl16, Gfra3, Chn1, Cuedc1, Baz2b, 4931419H13Rik, Slc16a9, Dpysl5, Hs6st3, Fbln7, Clstn3
